Organism: Homo sapiens
Source: ChEA3 tissue library, liver
Content: genes co-expressed with the factor in samples of this tissue

Co-expressed genes (300):
CCN5, RNF182, FOXN1, CTC-295J13.3, FOLR1, OR2Z1, WNT10B, KCNJ18, AC016717.1, HNRNPA1P38, HMX3, PASD1, RP1-258N20.3, BEGAIN, NYAP2, HECW1, SPINK13, SPINK5, OR51B4, ALPI, CTD-2228K2.1, KIF26A, ART1, GLP2R, TMEM178B,
AC138647.1, SPMAP2, SAMD11, MUC12, SAGE1, NKD2, SLC16A6, CTD-2228K2.2, MFSD12, CRTC3, IRS4, EEF1A2, CTD-2287O16.3, IQGAP1, RP6-24A23.6, HOXC11, TBC1D28, RP11-622C24.1, FTSJ1, TEX36, TRIP13, SPDL1, TBX1, OR51C1, PTDSS2,
EYA4, EIF1P4, RP11-451F20.1, DRGX, SH3GL2, IGFL1P1, OLFML2A, RPL7P3, HORMAD1, HCN2, ALPP, FBXL16, CLPTM1L, NUP160, LINC02693, KIAA1549, FOXL2, SEL1L2, KLHL35, CD55, SMC1A, MN1, BCOR, RP11-262H14.5, SBK3,
OR51M1, BACE2, NPM1P9, ICE1, FOXF2, CALHM3, ANLN, ZNF860, FOXE1, MYO1E, LLNLR-271C9.1, GLIS1, HOXC13, SCARA3, TEAD1, RP11-373E16.1, CIMAP1D, MYO10, AF277315.19, HUWE1, HOXC10, OR51B3P, EGFR, POLA1, HOXA13,
DLX4, RP11-810P12.1, OR51B2, HPDL, SET, LRFN4, HMG20B, RPL7A, OR51B5, CCDC92B, LRP8, NPTX1, EN2, SLC7A5, NCR3LG1, HNRNPA1P33, LPL, MCM2, PIWIL3, FAM81A, GIPC3, LIMA1, RP5-878I13.2, OR51B8P, PRC1,
CCDC166, PLEC, AC092570.1, CCT5, GTF3C4, NUMBL, CEP55, KLF17, PPEF1, GSDME, EIF2S3, SNX18P10, ALPL, RRM1, CSE1L, SYDE1, PIERCE2, AC234582.1, NUAK1, CCT8, GART, SP9, ARL14EPL, ABCC1, OLR1,
RFWD3, ZIC2, NCS1, PRR25, IPO7, TCAM1P, SCML2P1, ZNF804A, NIBAN2, FBN2, TRABD2A, SYNC, FZD2, PALS1, NCAPD2, E2F7, RP11-471M2.4, KRT80, NUB1, CHCHD4P4, TCP11L1, HOXC9, SLC6A7, HNRNPR, RP11-311H10.7,
FOXL2NB, RPL12, PLP2, RP11-720N19.1, ODAD2, PYGO1, RP11-216L13.21, IQSEC2, MMP17, WHRN, CHML, ABCF2, CEP72, SLCO3A1, EEF2, RPL6, GPC1, QSER1, RASSF8, GAL, RAN, KCNQ2, RPS2, SSRP1, AC090505.5,
CHRM4, DNAAF5, CTC-360J11.4, MRPL35P1, ARTN, MEOX1, RIBC2, CUX1, C20orf141, SLC41A3, RP11-529F4.1, RANP1, TKT, SPIN1, RP11-460N20.4, MED14, PDHA1, SLC41A1, TWIST2, INA, RACGAP1, HMGN2P34, NPM1, FADS3, PIGCP1,
NRIP3, RAB35, CELSR2, INPPL1, NCAPG2, RP11-561C5.7, RP11-989E6.13, ADARB1, CT45A10, ESYT2, GLI2, GNAL, BAZ1B, AC005559.3, CIZ1, FZD10, PODXL2, CREG2, THRA, SMS, KCNK15, MGAT2P2, PRKCI, GPSM2, RP11-73M18.2,
JPH3, CAPRIN1, OR8D1, PKM, EXOC6B, SETSIP, SSR4P1, FGD1, PRUNE2, RP11-317B17.4, CCT7P1, ZWILCH, PTPN14, KCTD9, CTD-2356P16.6, KRT34, CAMKK1, RPSA, NIPA1, RPLP0, POLA2, OGDH, SLF1, PPIA, KIF20A,
RP11-789L4.1, PKN3, KDM1A, ITPR1, PIEZO1, LY6K, RBBP7, OSBPL10, SNRNP200, GPR156, FLYWCH2, ANKRD52, DYNC1H1, PFN2, MAP4, MCIDAS, IMPDH1, SF3B3, NRG4, PBK, LHX4, RP11-472G23.3, ECT2, CYTH3, SCRN1

Transcription factor: AHRR (aryl hydrocarbon receptor repressor)
